# TG(22:0/22:2(13Z,16Z)/22:5(7Z,10Z,13Z,16Z,19Z))

Organism: Homo sapiens
Source: Harmonizome dataset HMDB Metabolites of Enzymes
Set type: metabolite
Association: protein-metabolite associations by manual literature curation
Measurement: association by literature curation

Genes (34):
PNPLA3, SLC27A1, DGAT1, MOGAT2, APOE, MTTP, APOA1, PNLIPRP2, CPT2, APOA4, CPT1B, LIPG, PNPLA4, LIPF, APOB, LIPE, LIPA, P4HB, PNLIP, MGLL, MOGAT3, APOA5, DGAT2, CPT1A, LIPC,
MOGAT1, CD36, PNLIPRP1, CETP, APOC3, PLB1, CEL, CES1, LPL

Link: http://www.hmdb.ca/metabolites/HMDB46778
